Gene set: Combined immunodeficiency due to CD70 deficiency ORPHA:538958
Species: Homo sapiens
Database: Enrichr library Orphanet Augmented 2021
Set type: genes associated with a disease
Resource: http://www.orphadata.org/

Genes (101):
NOP2, NUDT1, APOBEC3C, NFKBIE, RNASEH2A, DDX39A, RAD51, CENPM, DBF4, RHEBL1, CENPH, NIP7, HASPIN, SLC25A19, RPA3, DDB2, RRP9, MTFP1, CDCA4, APOBEC3H, SNRPB, ACD, IL27RA, KTI12, RPUSD2,
PPIH, MYC, DCPS, MTFR2, LRR1, MRPS12, MCOLN2, RPL38P4, LYAR, TRAF2, TNFSF9, PMAIP1, PTTG1, EMP3, EXOSC5, SNRPA, CD70, NUP62, ORC1, CHAC2, HAUS8, GINS4, TCF19, RPL7P50, HROB,
FEN1, FBXO5, BAX, IL23A, CKS2, THG1L, ZNF296, NOB1, SLC35F2, LTA, NFKB2, TOE1, RUMY2, ADA, NOP16, RANGRF, RELB, EBI3, TIFA, BATF3, RUMY1, MCM5, MICB, PINX1, YDJC,
PHF19, IL4I1, POLD1, WDR76, POLA2, WRAP53, RFC4, KCNN4, SUV39H1, APEX2, WDR4, FXYD5, MRM1, BAK1, PTDSS1, PCNA, TK1, PPAN, BORA, NXT1, ASF1B, NR2C2AP, MYBL2, RFC2, AURKB,
BCL2L12
